Organism: Schizosaccharomyces pombe
Source: PomBase single-locus phenotype annotations

Genes whose perturbation gives this phenotype (19):
- rgf1 (RhoGEF family guanine nucleotide exchange factor Rgf1): rgf1delta (deletion, Western blot assay) PMID:19037094; rgf1delta (deletion, Western blot assay) PMID:39509469
- plo1 (Polo kinase Plo1): plo1+ (wild_type, Knockdown, Western blot assay) PMID:20383139
- swi6 (heterochromatin (HP1) family chromodomain protein Swi6): swi6-S192-S274A (amino_acid_mutation, Not assayed or wild type, Western blot assay) PMID:19136623
- cut3 (condensin complex SMC subunit Smc4): cut3deltaNC (partial_amino_acid_deletion, Not assayed or wild type, Western blot assay) PMID:25520186; cut3deltaN (partial_amino_acid_deletion, Not assayed or wild type, Western blot assay) PMID:25520186; cut3deltaC (partial_amino_acid_deletion, Not assayed or wild type, Western blot assay) PMID:25520186
- tor2 (TORC1 serine/threonine protein kinase Tor2): tor2-G2040D (amino_acid_mutation, Not assayed or wild type, cell growth assay) PMID:34296454
- top1 (DNA topoisomerase I): top1delta (deletion, transcript expression level) PMID:37956308
- rgf2 (RhoGEF for Rho1 Rgf2): rgf2delta (deletion, Western blot assay) PMID:19037094
- lsk1 (P-TEFb-associated cyclin-dependent protein kinase Lsk1): lsk1-F353G (amino_acid_mutation, Not assayed or wild type, Western blot assay) PMID:29899453
- mga2 (IPT/TIG ankyrin repeat-containing transcription regulator): mga2delta (deletion, gel electrophoresis) PMID:33419777
- gad8 (serine/threonine protein kinase (AGC family) Gad8): gad8-K263C (amino_acid_mutation, Not assayed or wild type, Western blot assay) PMID:33137119
- mcs6 (transcription factor TFIIH associated cyclin-dependent protein kinase Mcs6): mcs6-as5 (amino_acid_mutation, Not assayed or wild type, Western blot assay) PMID:29899453
- dis2 (type 1 serine/threonine-protein phosphatase catalytic subunit Dis2): dis2-T316S (amino_acid_mutation, Not assayed or wild type, Western blot assay) PMID:7957097; dis2-11 (amino_acid_mutation, Not assayed or wild type, Western blot assay) PMID:29899453
- rgf3 (RhoGEF for Rho1, Rgf3): ehs2-1 (amino_acid_mutation, Not assayed or wild type, Western blot assay) PMID:19037094
- cdc15 (F-BAR domain protein Cdc15): cdc15-delta1-710 (partial_amino_acid_deletion, Not assayed or wild type, cell growth assay) PMID:31509478; cdc15-delta1(IDR) (partial_amino_acid_deletion, Not assayed or wild type, cell growth assay) PMID:31509478; cdc15-delta3(IDR) (partial_amino_acid_deletion, Not assayed or wild type, cell growth assay) PMID:31509478; 1 more
- sck2 (serine/threonine protein kinase S6K family Sck2): sck2delta (deletion, Western blot assay) PMID:22976295
- cdk9 (P-TEFb-associated cyclin-dependent protein kinase Cdk9): cdk9-T120G (amino_acid_mutation, Not assayed or wild type, Western blot assay) PMID:29899453
- pom1 (DYRK family cell polarity protein kinase Pom1): pom1delta (deletion, Western blot assay) PMID:18328707
- cfr1 (CHS5-like protein Cfr1): cfr1delta (deletion, Western blot assay) PMID:39540318
- pds5 (sister chromatid cohesion factor Pds5): pds5delta (deletion, Electrophoretic mobility shift assay data) PMID:28438891

Further genes annotated to more specific terms (134):
- rga6 (Rho-type GTPase-activating protein Rga6)
- cdc25 (protein tyrosine phosphatase Cdc25)
- rad57 (DNA recombination mediator, RecA family ATPase Rad57/Rhp57)
- hba1 (Ran GTPase-binding protein Hba1)
- sck1 (serine/threonine protein kinase S6K family Sck1)
- prr1 (stress-responsive DNA-binding transcription factor Prr1)
- mik1 (M phase inhibitor protein kinase Mik1)
- psk1 (serine/threonine protein kinase S6K family Psk1)
- ssu72 (RNA polymerase II CTD phosphatase Ssu72)
- mrc1 (claspin)
- sid1 (PAK-like GC kinase Sid1)
- cgs2 (dual-specifity cAMP/cGMP phosphodiesterase Cgs2)
- rad51 (RecA family recombinase RAD51)
- ptc1 (serine/threonine protein phosphatase PP2C catalytic subunit Ptc1)
- cdc13 (G2/M B-type cyclin Cdc13)
- fcp1 (RNA polymerase II CTD phosphatase Fcp1)
- cek1 (serine/threonine protein kinase Cek1)
- rad4 (BRCT domain protein Rad4)
- ecl1 (extender of chronological lifespan protein Ecl1)
- mei2 (RNA-binding protein Mei2)
- ptc2 (serine/threonine protein phosphatase PP2C catalytic subunit Ptc2)
- pck2 (protein kinase C Pck2)
- cdc20 (DNA polymerase epsilon catalytic subunit Cdc20)
- gpd2 (glycerol-3-phosphate dehydrogenase Gpd2)
- pps1 (CDP-diacylglycerol-serine O-phosphatidyltransferase Pps1)
- ssb3 (DNA replication factor A subunit Ssb3)
- tap42 (TAP42-like family protein)
- pku70 (Ku domain protein Pku70)
- tco89 (TORC1 subunit Tco89)
- mcm4 (MCM DNA helicase complex subunit Mcm4)
- mph1 (dual-specificity protein kinase Mph1)
- dam1 (DASH complex subunit Dam1)
- sds23 (protein sds23)
- sum3 (translation initiation RNA helicase Sum3)
- ssp2 (AMP-activated serine/threonine-protein kinase catalytic subunit Ssp2)
- ssp1 (calcium/calmodulin-dependent (CaMKK) protein kinase Ssp1)
- set2 (histone lysine H3-K36 methyltransferase Set2)
- par1 (serine/threonine protein phosphatase PP2A regulatory subunit B-56 Par1)
- gcn5 (SAGA complex histone acetyltransferase catalytic subunit Gcn5)
- lem2 (LEM domain nuclear inner membrane protein Heh1/Lem2)
- ste20 (target of rapamycin complex 2 subunit ste20)
- mcm2 (MCM DNA helicase complex subunit Mcm2)
- tdh1 (glyceraldehyde-3-phosphate dehydrogenase Tdh1)
- git3 (G-protein-coupled receptor Git3)
- wis4 (MAP kinase kinase kinase Wis4)
- pdp1 (PWWP domain protein Pdp1)
- hri2 (eIF2 alpha kinase Hri2)
- asc1 (methionyl and glutamyl-tRNA synthetase cofactor)
- ppe1 (serine/threonine protein phosphatase PP6 catalytic subunit Ppe1)
- spt5 (DSIF transcription elongation factor complex subunit Spt5)
- rga4 (Rho-type GTPase-activating protein Rga4)
- wis1 (mitogen-activated protein kinase kinase Wis1)
- cdr1 (serine/threonine protein kinase (NIM1 family) Cdr1/Nim1)
- ppk32 (serine/threonine protein kinase Ppk32)
- pmh1 (transcription factor TFIIK complex ubiquitin-protein ligase E3 subunit, Pmh1)
- mak1 (phosphorelay sensor kinase Mak1)
- ypt3 (Rab11 family GTPase Ypt3)
- swd22 (Set1C-histone-H3K4 methyltransferase complex subunit Swd2)
- mak2 (phosphorelay sensor kinase Mak2)
- pat1 (serine/threonine protein kinase Ran1/Pat1)
- cdc42 (Rho family GTPase Cdc42)
- rad9 (checkpoint clamp complex protein Rad9)
- atf1 (Atf-CREB family transcription factor Atf1)
- spp2 (DNA primase large subunit Spp2)
- cgs1 (cAMP-dependent protein kinase regulatory subunit Cgs1)
- rad3 (ATR checkpoint kinase Rad3)
- wee1 (protein kinase Wee1)
- srk1 (MAPK-activated protein kinase Srk1)
- dna2 (DNA replication endonuclease-helicase Dna2)
- ppk9 (serine/threonine protein kinase Ppk9)
- crb2 (DNA repair protein)
- sty1 (mitogen-activated protein kinase Sty1)
- glo1 (glyoxalase I glo1)
- spk1 (MAP kinase Spk1)
- pyp1 (protein tyrosine phosphatase Pyp1)
- ptc4 (mitochondrial serine/threonine protein phosphatase PP2C catalytic subunit Ptc4)
- prz1 (calcineurin-responsive transcription factor Prz1)
- pmk1 (MAP kinase Pmk1)
- clp1 (Cdc14 family protein phosphatase Clp1)
- pmp1 (dual-specificity MAP kinase phosphatase Pmp1)
- cds1 (replication checkpoint kinase cds1)
- pcf1 (histone H3-H4 chaperone, CAF assembly factor (CAF-1) complex subunit A Pcf1)
- tel1 (ATM checkpoint kinase)
- rho2 (Rho family GTPase Rho2)
- cdc2 (cyclin-dependent protein kinase Cdk1/Cdc2)
- mst1 (histone acetyltransferase, KAT5 family Mst1)
- cdc17 (ATP-dependent DNA replication ligase Cdc17)
- ctp1 (CtIP family endonuclease)
- gtr1 (Gtr1/RagA G protein Gtr1)
- rhb1 (Rheb GTPase Rhb1)
- toc1 (Tor complex Tor2-interacting protein 1)
- cyr1 (adenylate cyclase)
- sds21 (serine/threonine protein phosphatase PP1 catalytic subunit Sds21)
- mip1 (WD repeat-containing protein)
- mst2 (histone acetyltransferase Mst2)
- pyp2 (protein tyrosine phosphatase Pyp2)
- gsk3 (serine/threonine protein kinase Gsk3)
- hus1 (checkpoint clamp complex protein Hus1)
- mcm6 (MCM DNA helicase complex subunit Mcm6)
- mpr1 (histidine-containing response regulator phosphotransferase Mpr1)
- rga7 (Rho-type GTPase-activating protein Rga7)
- cdr2 (serine/threonine protein kinase Cdr2)
- nem1 (Nem1-Spo7 phosphatase complex catalytic subunit Nem1)
- pin1 (peptidyl-prolyl cis-trans isomerase Pin1)
- rga2 (putative Rho-type GTPase-activating protein Rga2)
- bgs1 (primary septum and spore wall linear 1,3-beta-glucan synthase catalytic subunit Bgs1)
- lsg1 (Lsk1 complex gamma subunit lsg1)
- pka1 (cAMP-dependent protein kinase catalytic subunit Pka1)
- chk1 (protein kinase Chk1)
- ptc3 (protein phosphatase PP2C catalytic subunit Ptc3)
- rad26 (ATR checkpoint kinase regulatory subunit Rad26)
- pcr1 (DNA-binding transcription factor Pcr1)
- cpc2 (40S ribosomal protein RACK1)
- rad17 (RFC-like checkpoint protein Rad17)
- win1 (MAP kinase kinase kinase Win1)
- wat1 (TOR complex subunit Wat1)
- rho1 (Rho family GTPase Rho1)
- mcs4 (response regulator Mcs4)
- suc22 (ribonucleotide reductase small subunit Suc22)
- fin1 (NIMA-like serine/threonine protein kinase Fin1)
- csx1 (RNA-binding protein Csx1)
- ste11 (DNA-binding transcription factor Ste11)
- ckk2 (calcium/calmodulin-dependent (CaMKK) protein kinase kinase Ckk2/Ppk34)
- sid2 (serine/threonine protein kinase (NDR family) Sid2)
- ssb1 (DNA replication factor A subunit Ssb1)
- gpa2 (heterotrimeric G protein alpha-2 subunit Gpa2)
- gpd1 (glycerol-3-phosphate dehydrogenase Gpd1)
- rad1 (checkpoint clamp complex protein Rad1)
- tor1 (TORC2 serine/threonine protein kinase Tor1)
- cdc22 (ribonucleoside reductase large subunit Cdc22)
- sin1 (MAP kinase-interacting protein Sin1)
- swi1 (replication fork protection complex subunit Swi1)
- pib2 (zf-FYVE type zinc finger protein and glutamine sensor Pib2)
- lsc1 (Lsk1 associated cyclin)

Phenotype: normal protein phosphorylation
A cellular process phenotype in which the phosphorylation of one or more specific proteins is normal (i.e. indistinguishable from wild type).
Identifier: FYPO:0004422
Parent terms: is a normal protein modification
Child terms with annotated genes: normal protein phosphorylation during vegetative growth (135); normal protein threonine phosphorylation (5); normal protein phosphorylation during nitrogen starvation (17)
